Organism: Homo sapiens
Source: miEAA, miRPathDB GO Biological process mature

microRNAs (6):
- hsa-miR-181a-5p
- hsa-miR-34a-5p
- hsa-miR-374c-3p
- hsa-miR-365a-3p
- hsa-miR-155-5p
- hsa-miR-181b-5p

microRNA set: apoptotic DNA fragmentation
